GO term: GPI-anchor transamidase activity
Species: Arabidopsis thaliana
Database: Gene Ontology annotations
Description: Catalysis of the formation of the linkage between a protein and a glycosylphosphatidylinositol anchor. The reaction probably occurs by subjecting a peptide bond to nucleophilic attack by the amino group of ethanolamine-GPI, transferring the protein from a signal peptide to the GPI anchor.
Identifier: GO:0003923
Parent terms: is a cysteine-type endopeptidase activity; is a transferase activity, transferring nitrogenous groups
Aspect: molecular function
Evidence codes: IEA electronic annotation

Genes annotated directly (1):
- AT1G08750 (Peptidase C13 family): enables, IEA
